# alfaxalone

Organism: Rattus norvegicus
Source: DrugCentral

Targets (16):
- Gabrq (gamma-aminobutyric acid type A receptor subunit theta): pIC50 6.52; ion channel
- Gabrb3 (gamma-aminobutyric acid type A receptor subunit beta 3): pIC50 6.52; ion channel
- Gabra5 (gamma-aminobutyric acid type A receptor subunit alpha 5): pIC50 6.52; ion channel
- Gabrg2 (gamma-aminobutyric acid type A receptor subunit gamma 2): pIC50 6.52; ion channel
- Gabrp (gamma-aminobutyric acid type A receptor subunit pi): pIC50 6.52; ion channel
- Gabra1 (gamma-aminobutyric acid type A receptor subunit alpha 1): pIC50 6.52; ion channel
- Gabra3 (gamma-aminobutyric acid type A receptor subunit alpha 3): pIC50 6.52; ion channel
- Gabra2 (gamma-aminobutyric acid type A receptor subunit alpha 2): pIC50 6.52; ion channel
- Gabre (gamma-aminobutyric acid type A receptor subunit epsilon): pIC50 6.52; ion channel
- Gabrb1 (gamma-aminobutyric acid type A receptor subunit beta1): pIC50 6.52; ion channel
- Gabrg1 (gamma-aminobutyric acid type A receptor subunit gamma 1): pIC50 6.52; ion channel
- Gabrg3 (gamma-aminobutyric acid type A receptor subunit gamma 3): pIC50 6.52; ion channel
- Gabrd (gamma-aminobutyric acid type A receptor subunit delta): pIC50 6.52; ion channel
- Gabra6 (gamma-aminobutyric acid type A receptor subunit alpha6): pIC50 6.52; ion channel
- Gabra4 (gamma-aminobutyric acid type A receptor subunit alpha 4): pIC50 6.52; ion channel
- Gabrb2 (gamma-aminobutyric acid type A receptor subunit beta 2): pIC50 6.52; ion channel
